Organism: Homo sapiens
Source: Probes & Drugs

Targets (23):
- HTR1A (5-hydroxytryptamine receptor 1A): antagonist; biochemical pActivity 7.5; cellular pActivity 7.03
- CYP2D6 (cytochrome P450 family 2 subfamily D member 6 (gene/pseudogene)): biochemical pActivity 5.6
- SIGMAR1 (sigma receptor chaperone 1): cellular pActivity 5.36
- HTR2B (5-hydroxytryptamine receptor 2B): biochemical pActivity 5.35
- ALDH1A1 (aldehyde dehydrogenase 1 family member A1): biochemical pActivity 4.4
- SCN1A (sodium voltage-gated channel alpha subunit 1): biochemical pActivity 4.89
- CYP2D26: biochemical pActivity 6.46
- SLC6A4 (solute carrier family 6 member 4): cellular pActivity 6.04
- HTR2A (5-hydroxytryptamine receptor 2A): biochemical pActivity 5.35
- SLC10A1 (solute carrier family 10 member 1): inhibitor; biochemical pActivity 8.21; cellular pActivity 5.21
- HTR6 (5-hydroxytryptamine receptor 6): cellular pActivity 6.16
- HTR1B (5-hydroxytryptamine receptor 1B): biochemical pActivity 5.39
- SCN3A (sodium voltage-gated channel alpha subunit 3): biochemical pActivity 4.89
- ADRB2 (adrenoceptor beta 2): cellular pActivity 9.15
- NR2E1 (nuclear receptor subfamily 2 group E member 1): cellular pActivity 4.14
- HTR5A (5-hydroxytryptamine receptor 5A): antagonist; biochemical pActivity 5.1
- HTR1D (5-hydroxytryptamine receptor 1D): biochemical pActivity 6.52
- ADRB3 (adrenoceptor beta 3): cellular pActivity 6.85
- HTR1F (5-hydroxytryptamine receptor 1F): biochemical pActivity 6.52
- ADRB1 (adrenoceptor beta 1): antagonist; biochemical pActivity 8.3; cellular pActivity 8.74
- SCN2A (sodium voltage-gated channel alpha subunit 2): biochemical pActivity 4.89
- CYP1A2 (cytochrome P450 family 1 subfamily A member 2): biochemical pActivity 6.7
- HTR2C (5-hydroxytryptamine receptor 2C): biochemical pActivity 5.35

Compound: (-)-propranolol
